Organism: Gallus gallus
Source: Gene Ontology annotations
Aspect: biological process
Evidence codes: IEA electronic annotation

Genes annotated directly (3):
- INPP5D (inositol polyphosphate-5-phosphatase D): involved in, IEA
- GRB2 (growth factor receptor bound protein 2): involved in, IEA
- LOC101750739 (poliovirus receptor-related protein 4-like): involved in, IEA

GO term: negative regulation of natural killer cell mediated cytotoxicity
Any process that stops, prevents, or reduces the rate of natural killer mediated cytotoxicity.
Identifier: GO:0045953
Synonyms: down regulation of natural killer cell mediated cytotoxicity; down-regulation of natural killer cell mediated cytotoxicity; downregulation of natural killer cell mediated cytotoxicity; negative regulation of natural killer cell mediated cell death; negative regulation of natural killer cell mediated cell killing; negative regulation of NK cell mediated cell death
Parent terms: is a negative regulation of leukocyte mediated cytotoxicity; is a negative regulation of natural killer cell mediated immunity; is a regulation of natural killer cell mediated cytotoxicity
Regulates: negatively regulates natural killer cell mediated cytotoxicity
